Organism: Bos taurus
Source: Gene Ontology annotations
Aspect: molecular function
Evidence codes: IBA biological aspect of ancestor; IEA electronic annotation; ISS sequence or structural similarity

Genes annotated directly (2):
- BHMT2: enables, IEA
- BHMT: enables, IEA; ISS; IBA

GO term: betaine-homocysteine S-methyltransferase activity
Catalysis of the reaction: L-homocysteine + glycine betaine = N,N-dimethylglycine + L-methionine.
Identifier: GO:0047150
Parent terms: is a S-methyltransferase activity
